Gene set: PMC6825275-pnas.1821745116.sd04.xlsx-UP Vs Other classes-Unnamed 3
Species: Homo sapiens
Database: Enrichr library Rummagene signatures
Study: PMC6825275
Set type: gene sets mined from supplementary tables of open-access papers
Resource: https://rummagene.com/

Labelled up (57):
- ATCAY (ATCAY kinesin light chain interacting caytaxin)
- BEX1 (brain expressed X-linked 1)
- BEX2 (brain expressed X-linked 2)
- CADPS (calcium dependent secretion activator)
- CAMK2N2 (calcium/calmodulin dependent protein kinase II inhibitor 2)
- CELF4 (CUGBP Elav-like family member 4)
- CNTLN (centlein)
- DCX (doublecortin)
- DGKB (diacylglycerol kinase beta)
- ELAVL3 (ELAV like RNA binding protein 3)
- EPM2A (EPM2A glucan phosphatase, laforin)
- EXTL3 (exostosin like glycosyltransferase 3)
- GDAP1L1 (ganglioside induced differentiation associated protein 1 like 1)
- GNAO1 (G protein subunit alpha o1)
- GPRIN1 (G protein regulated inducer of neurite outgrowth 1)
- GRM2 (glutamate metabotropic receptor 2)
- GRM8 (glutamate metabotropic receptor 8)
- HCN4 (hyperpolarization activated cyclic nucleotide gated potassium channel 4)
- ICA1L (islet cell autoantigen 1 like)
- INA (internexin neuronal intermediate filament protein alpha)
- KCNC1 (potassium voltage-gated channel subfamily C member 1)
- KIAA1549L (KIAA1549 like)
- LHX2 (LIM homeobox 2)
- MAPK8IP1 (mitogen-activated protein kinase 8 interacting protein 1)
- MGAT5B (alpha-1,6-mannosylglycoprotein 6-beta-N-acetylglucosaminyltransferase B)
- NPAS4 (neuronal PAS domain protein 4)
- NPPA (natriuretic peptide A)
- OTULINL (OTU deubiquitinase with linear linkage specificity like)
- PCSK2 (proprotein convertase subtilisin/kexin type 2)
- PHF21B (PHD finger protein 21B)
- PSIP1 (PC4 and SRSF1 interacting protein 1)
- RTL5 (retrotransposon Gag like 5)
- RXFP3 (relaxin family peptide receptor 3)
- SDK2 (sidekick cell adhesion molecule 2)
- SEZ6L (seizure related 6 homolog like)
- SH3GL2 (SH3 domain containing GRB2 like 2, endophilin A1)
- SLC6A17 (solute carrier family 6 member 17)
- SLC6A20 (solute carrier family 6 member 20)
- SLC7A14 (solute carrier family 7 member 14)
- SLF1 (SMC5/6 complex localization factor 1)
- SMAD9 (SMAD family member 9)
- SNAP25 (synaptosome associated protein 25)
- SNCAIP (synuclein alpha interacting protein)
- SOX1 (SRY-box transcription factor 1)
- ST8SIA5 (ST8 alpha-N-acetyl-neuraminide alpha-2,8-sialyltransferase 5)
- STK32A (serine/threonine kinase 32A)
- SYN1 (synapsin I)
- SYP (synaptophysin)
- TAGLN3 (transgelin 3)
- TMEM121B (transmembrane protein 121B)
- TMEM151B (transmembrane protein 151B)
- TUBA1A (tubulin alpha 1a)
- UNC5A (unc-5 netrin receptor A)
- UNC80 (unc-80 subunit of NALCN channel complex)
- XKR7 (XK related 7)
- ZDHHC22 (zDHHC palmitoyltransferase 22)
- ZMAT4 (zinc finger matrin-type 4)
